# FEZF2+ LINC01107+ Layer 3-5 Glutamatergic Neuron CL0000679

Organism: Homo sapiens
Source: Enrichr library Azimuth Cell Types 2021
Set type: marker genes of a cell type
Resource: https://azimuth.hubmapconsortium.org/

Genes (10):
- FEZF2 (FEZ family zinc finger 2)
- BTNL9 (butyrophilin like 9)
- EDNRB (endothelin receptor type B)
- VWC2L (von Willebrand factor C domain containing 2 like)
- SGCZ (sarcoglycan zeta)
- PCDH11X (protocadherin 11 X-linked)
- LINC00922 (long independently transcribed non-coding RNA 922)
- ADGRG6 (adhesion G protein-coupled receptor G6)
- LINC01107 (long independently transcribed non-coding RNA 1107)
- OR51E2 (olfactory receptor family 51 subfamily E member 2)
